microRNA set: GO0070688 mll5 l complex
Species: Rattus norvegicus
Database: miEAA, miRWalk GO mature

microRNAs (1):
- rno-miR-290
